Gene set: Ocular melanoma
Species: Homo sapiens
Database: Enrichr library Rare Diseases GeneRIF Gene Lists
Set type: genes associated with a disease
Resource: https://www.ncbi.nlm.nih.gov/gene/about-generif

Genes (55):
- ADAM10 (ADAM metallopeptidase domain 10)
- AKT1 (AKT serine/threonine kinase 1)
- ARF6 (ARF GTPase 6)
- AXL (AXL receptor tyrosine kinase)
- BAP1 (BRCA1 associated deubiquitinase 1)
- BRAF (B-Raf proto-oncogene, serine/threonine kinase)
- BRCA2 (BRCA2 DNA repair associated)
- CCL27 (C-C motif chemokine ligand 27)
- CD160 (CD160 molecule)
- CDK4 (cyclin dependent kinase 4)
- CDKN2A (cyclin dependent kinase inhibitor 2A)
- CIITA (class II major histocompatibility complex transactivator)
- CNKSR3 (CNKSR family member 3)
- EGFR (epidermal growth factor receptor)
- EIF1AX (eukaryotic translation initiation factor 1A X-linked)
- GNA11 (G protein subunit alpha 11)
- GNAQ (G protein subunit alpha q)
- GPNMB (glycoprotein nmb)
- GPR143 (G protein-coupled receptor 143)
- HGF (hepatocyte growth factor)
- HPS1 (HPS1 biogenesis of lysosomal organelles complex 3 subunit 1)
- HPS3 (HPS3 biogenesis of lysosomal organelles complex 2 subunit 1)
- HPS5 (HPS5 biogenesis of lysosomal organelles complex 2 subunit 2)
- HSP90AA1 (heat shock protein 90 alpha family class A member 1)
- IGF1R (insulin like growth factor 1 receptor)
- ITGB1 (integrin subunit beta 1)
- KIT (KIT proto-oncogene, receptor tyrosine kinase)
- MAP2K1 (mitogen-activated protein kinase kinase 1)
- MAPK1 (mitogen-activated protein kinase 1)
- MC1R (melanocortin 1 receptor)
- MET (MET proto-oncogene, receptor tyrosine kinase)
- MITF (melanocyte inducing transcription factor)
- NME1 (NME/NM23 nucleoside diphosphate kinase 1)
- NRAS (NRAS proto-oncogene, GTPase)
- PDCD6 (programmed cell death 6)
- PDGFRA (platelet derived growth factor receptor alpha)
- PMEL (premelanosome protein)
- PRIMPOL (primase and DNA directed polymerase)
- PTEN (phosphatase and tensin homolog)
- PTK2 (protein tyrosine kinase 2)
- PTP4A3 (protein tyrosine phosphatase 4A3)
- RPS6KB1 (ribosomal protein S6 kinase B1)
- SDHD (succinate dehydrogenase complex subunit D)
- SERPINF1 (serpin family F member 1)
- SF3B1 (splicing factor 3b subunit 1)
- SNAI1 (snail family transcriptional repressor 1)
- SOX10 (SRY-box transcription factor 10)
- SPARC (secreted protein acidic and cysteine rich)
- TERT (telomerase reverse transcriptase)
- TKTL1 (transketolase like 1)
- TRPM1 (transient receptor potential cation channel subfamily M member 1)
- TWIST1 (twist family bHLH transcription factor 1)
- VEGFA (vascular endothelial growth factor A)
- VEGFC (vascular endothelial growth factor C)
- ZEB1 (zinc finger E-box binding homeobox 1)
